Organism: Homo sapiens
Source: Enrichr library Jensen COMPARTMENTS
Set type: proteins located in a subcellular compartment
Resource: http://compartments.jensenlab.org/

Genes (17):
- CD2AP (CD2 associated protein)
- CDH17 (cadherin 17)
- EDIL3 (EGF like and discoidin domains 3)
- EFNA5 (ephrin A5)
- KLK11 (kallikrein related peptidase 11)
- MATK (megakaryocyte-associated tyrosine kinase)
- MFGE8 (milk fat globule EGF and factor V/VIII domain containing)
- NECTIN1 (nectin cell adhesion molecule 1)
- RALGDS (ral guanine nucleotide dissociation stimulator)
- WIF1 (Wnt inhibitory factor 1)
- WNT11 (Wnt family member 11)
- WNT3A (Wnt family member 3A)
- WNT4 (Wnt family member 4)
- WNT5A (Wnt family member 5A)
- WNT7A (Wnt family member 7A)
- WNT9A (Wnt family member 9A)
- ZC3HAV1 (zinc finger CCCH-type containing, antiviral 1)

Set: Hyaline layer
